# cannabis dependence

Organism: Rattus norvegicus
Source: Alliance of Genome Resources disease annotations
Evidence codes: IEA electronic annotation

A drug dependence that involves the continued use of cannabis despite problems related to use of the substance.

Associated genes (7):
- Abcb1a (ATP binding cassette subfamily B member 1A): implicated via orthology, IEA based on ABCB1 (Hsa)
- Abcb1b (ATP-binding cassette, sub-family B member 1B): implicated via orthology, IEA based on ABCB1 (Hsa)
- Ache (acetylcholinesterase): implicated via orthology, IEA based on ACHE (Hsa)
- Chrm5 (cholinergic receptor, muscarinic 5): implicated via orthology, IEA based on CHRM5 (Hsa)
- Comt (catechol-O-methyltransferase): implicated via orthology, IEA based on COMT (Hsa)
- Hcrt (hypocretin neuropeptide precursor): marker via orthology, IEA based on HCRT (Hsa)
- Nrg1 (neuregulin 1): implicated via orthology, IEA based on NRG1 (Hsa)

Identifier: DOID:1849
Synonyms: marijuana dependence
Parent terms: is a hallucinogen dependence
